Organism: Mus musculus
Source: miEAA, NPInter mature

microRNAs (1):
mmu-miR-324-5p

microRNA set: Atp1a1
